# MAPK-IN-2

Organism: Homo sapiens
Source: Probes & Drugs

Targets (5):
- EGFR (epidermal growth factor receptor): biochemical pActivity 6.86
- CDK6 (cyclin dependent kinase 6): biochemical pActivity 6.74
- BRAF (B-Raf proto-oncogene, serine/threonine kinase): biochemical pActivity 7.02
- MET (MET proto-oncogene, receptor tyrosine kinase): biochemical pActivity 6.69
- CDK4 (cyclin dependent kinase 4): biochemical pActivity 7.02
